Pou5f1 (POU domain, class 5, transcription factor 1)
Mus musculus, ChIP-Atlas target genes

Method: ChIP-seq peaks within 1 kb of the transcription start site, averaged over public experiments; at most 1,000 genes are listed

Genes ranked by mean peak score (1000):
Rif1, Cnpy1, Dido1, Gid8, Akap19, Pipox, Mtf2, Acp6, Rnf169, Vegfc, Myo10, Upp1, Rbm14, Gm21992, Fbxo15, Vamp1, Trp53bp1, Srrm4, Zyg11a, Tfe3, Slc39a14, Etv1, Nrarp, Gadd45g, Zcrb1,
Pphln1, Lrpap1, Set, Rpe, Zfp819, Crlf2, Lrrtm3, Neurog1, Ell, Dhx32, Mapk4, Sspn, Slc7a3, Syngr1, Thbs2, Stk38, Ebi3, Mad1l1, Notch1, Fam169a, Abcg1, Liph, Ubr5, Sfi1, Zscan10,
Lefty1, Zfp384, Mroh6, Urgcp, Tmem220, Gm14393, Esrra, Arhgap28, Nanog, 1700008O03Rik, Utp14b, Acsl3, Fam219a, Dnai1, Dennd2c, Wwtr1, Ccdc194, Prrc2a, Zfp658, Otud7b, Alg8, Plppr2, Eif4e1b, Spred1, Cnot10,
Ercc2, Zfpl1, Cdca5, Blcap, Foxh1, Kdm3a, Itgb3bp, Efcab7, Slc25a1, Rexo4, Zfp428, Cep112, Dync1i2, Rbpj, Polr2a, Slc12a2, Asmt, Il17rd, Gjc1, Slc1a5, Adap1, Prickle1, Zmat5, Fyco1, Kdm2b,
Il33, Jag1, Ankrd6, Gcnt2, Shroom3, Gid4, Oas1g, N4bp2, Phlpp1, Zfp998, Wnt5b, Insyn2b, Fubp3, Mcmdc2, Cd109, Thra, Oasl1, Gpr19, Nbr1, Brca1, Uqcr10, Tmem39a, Eapp, Lpar1, Fundc1,
Cdh10, Mex3a, Shf, Ip6k1, Nt5c3, Sulf1, Phc2, Bcat1, Gjb3, Hdac9, Prkrip1, Tle4, Slc19a3, Pank4, Brinp2, Rnf125, Vmn2r12, Adnp, Ogt, Gabpb2, Spp1, Ubb, Zfp93, Unk, Gm3173,
Terf1, Kash5, Pla2g4e, Vcpip1, Chd9, Dynlt2a2, Dynlt2a3, Wbp2, Mrpl44, Garin5a, Emc10, Rerg, Opa1, Armcx1, Hip1, Map2k7, Phc1, H2bc6, Pla2g1b, G2e3, Stmn2, Zfp182, Foxred2, Chchd2, Sms,
Ubl3, Rnf182, Tcte3, Rab29, Zcwpw1, Pemt, Etfrf1, Dnai7, Fbxo47, Cpeb3, Jag2, Tmcc1, Etv5, Rhpn2, Zfp781a, Srsf11, Zfp148, Nedd8, Gmpr2, Srm, Ube2j2, Smim43, Tmem43, Chchd4, Pou6f1,
Mtfr1, Slc25a53, Ppp1r12b, Snx12, Tubd1, Rps6kb1, Usp5, Nfe2l1, Pwp1, Zscan22, Ash2l, Fzd10, Cdx1, Ermardl2, Suco, Phb1, Pafah2, Ermardl1, Prrt3, Calcoco1, Epc1, Tomm40l, Cdca3, Tm7sf3, Usp48,
Btrc, Asb8, Kmt2a, Banp, Ubr7, Egln2, Ciao3, Apoa2, Ermard, 9430015G10Rik, Yipf2, Timm29, Trmt44, Atf7ip, Cltc, Pou2f1, Itsn1, Cryzl1, Psma2, Mrpl32, Filip1, Cpsf1, Sntb2, Wnt8a, Tmem115,
Rsl24d1, Zfp42, Palb2, Dctn5, Slc33a1, Ap1g1, Tut1, Dcp1a, Btbd8, Slco5a1, Ist1, Nhsl1, Klhl5, Porcn, Sptbn1, Nacc2, Fbxo27, Kcmf1, Nop14, Grk4, Cryzl2, Prcc, Prodh2, Eif2b5, Zfp1007,
Birc6, Haus6, Pccb, Abcb8, Phf12, Hormad2, St3gal2, Zfp141, Ywhag, Kcnt2, Ap2m1, Plch1, Mrpl30, Mitd1, Mphosph6, Clpb, Mmachc, Ccdc163, Slc9a9, Acp2, Wdr11, Vdac1, Pgk1, Mtus2, Slc35b4,
Rarg, Gtpbp1, Rubcn, Ccdc150, Msh6, Rab33b, Ifrd2, Hdlbp, Pot1b, Septin2, Plekhg2, Slc43a1, Kifc3, Stat3, Prickle2, Gtf3c6, Man1b1, Nprl2, Cyb561d2, Pelp1, Cant1, Asic5, Mcoln1, Hjurp, A730008H23Rik,
Desi2, Snw1, Zfp142, Bcs1l, Ints9, Hmbox1, Chchd3, Sharpin, Maf1, Ints10, Fnbp4, Mtg1, Rfx4, Magi1, Socs2, Golga4, Tial1, Mkrn1, Tmem258, Fen1, Max, Uspl1, Odad4, Cebpzos, Gde1,
Mynn, Rpl22l1, Cdh6, Edem3, Acot9, Nudt13, Clcc1, Rras, Crebzf, Abcg2, Mepce, Fis1, Mvb12a, Krr1, Cnot1, Hsph1, Entrep2, Gabarapl2, Ank2, 2410137M14Rik, Hoxb1, Tti2, Dis3l, Dus1l, Tsnaxip1,
Ranbp10, Zfp759, Hbp1, Dpys, Chordc1, Smarca5, Triobp, Mphosph10, Mcee, Timm21, Ahcy, Rangap1, Usp30, Exosc2, Nudcd1, Eny2, Slc16a13, Nup35, Cc2d1a, Brme1, Dohh, Lactb2, Slc39a3, Tmem39b, Prepl,
Camkmt, Matcap2, Zfp512, Qtrt2, Ccdc191, Pprc1, Cnot4, Sh2d4b, Triml2, Sugp2, Armc6, Med4, Atp5po, Zfp958, Jund, Pnkd, Zfp868, Cic, Smyd3, Chmp4b, Ccnt2, Atp6v0d1, Dusp6, Bcl2l12, Zfyve1,
Btf3l4, Skic3, Arsk, Actr3, Txndc12, Fam227a, Cby1, Ddx56, Fam168a, Ap2s1, Txnl4b, Dhx38, Abhd4, Cenpu, Timm22, Rsbn1, Clasp1, Ccnd3, Ndrg3, Fam151b, Spag9, Cox6b1, Shb, Arhgef19, Kctd18,
Gm45871, Zmym6, Zbtb40, Drc8, Nmt1, Timm13, Dad1, Anxa11, Cst3, Focad, Pop7, Ubr4, Zfp960, Ccni, 2010109A12Rik, Hycc2, Mylpf, Kbtbd7, Ing4, Atp1b2, Nr1d1, Vps33a, M6pr, Gpbp1l1, Ddx23,
Ttc41, Rps29, Wdfy2, Gm5165, Taco1, Tbc1d7, Otx2, Trim23, Zfp433, Gm32687, Clstn2, Ccdc61, Kctd5, Sde2, Mfsd8, Stau1, Ndufb3, Tex14, Lrif1, Mapkapk5, L3mbtl2, Gatb, Zfp959, Dffb, Cep104,
Wdr12, Carf, Mrpl21, Ighmbp2, Togaram1, Klhl28, Rpia, Drg2, Zfp879, Mib2, Diaph1, Smim11, Ccng2, Zfp672, Spry4, Zfp119a, Rpgrip1l, Fto, Tnrc6b, Ncln, Mymx, Dynlt1b, Fgd4, Trim27, H2bc22,
H2ac22, Atxn7l2, Scamp3, Abcf3, Zfp444, Gm38396, Tonsl, Fah, Nvl, Astn1, Pcm1, Tln1, Creb3, Unc45a, Rab1b, Dppa5a, Slc12a9, Sirt2, Nfkbib, Wipi2, Prkcsh, Odad3, Fbxo8, Cep44, Nfu1,
Lpar6, Cwf19l2, Trip4, Gm51425, Ephb4, Kctd9, Cdca2, Dnah8, Gpr108, Dffa, Lrriq4, Lrrc34, Eps15, Tmem167b, Stk25, Fbxo48, Mob4, Vgll3, Zfp661, Tet2, Lig4, Cfdp1, Tmem143, Syngr4, Cipc,
Kcnd3, Slx4ip, Mkks, Rpl27, Ing3, Zfp94, Dynlt2b, Cops8, Abhd10, Zmynd8, Ralbp1, Sec23ip, Rbsn, Zfp180, Tmem101, Lcorl, Gtpbp2, Smarcal1, Ddx42, Ccdc47, Med11, Nup54, Nufip2, Mobp, Ndufb5,
Mrpl47, Fa2h, Mxd4, Rdm1, Hexim2, Zfp708, Clk1, Egr2, Rlf, Zfp791, Hint3, Zfp97, Rras2, Hcn4, Hlf, Mrpl45, Micu1, C2cd3, Tas1r1, Htra2, Nme1, Trappc13, Shld3, Mpv17l, Aamp,
Slf2, Cep162, Nme7, Blzf1, Ppp1r8, Clp1, Abhd8, Zfp146, Plin3, Ptprf, Ppme1, Tmed9, Kifbp, Med23, H4f16, Scn1a, Gm3752, Wnk1, Stx16, Mllt6, Abhd13, Vps26b, Ncapd3, Cfap20, Chmp3,
Map4k4, Mrps33, Ndufa5, Asb15, Abcf2, Plcxd1, Tomm7, Atp6v1f, Hsp90b1, Tmod3, Cwc22, Cntrl, Rap2a, Wipf2, Osbpl9, Peli1, Tfpt, Prpf31, Tmem127, Ciao1, Abi1, Zfp189, Mrpl50, Zfp2, Skap2,
Prps1, Pkm, Zfp607b, Stag3, Zfp119b, Cep120, Anxa5, 1810062G17Rik, Cpap, Oga, Mrpl39, Rsrc2, Kntc1, Gpc2, Nr6a1, Cops3, Jtb, Prim1, N4bp2l2, Poc1a, Dnajc16, Chmp5, Bag1, Cyb5r1, Amdhd2,
Abhd18, Nol9, Stt3a, Rsph4a, Slc4a11, Tom1l2, Drc3, Pim2, Josd2, Emsy, Cep170, Nek4, Dnajc21, Derl1, 2310057M21Rik, Mrps18c, Helq, Dusp10, 1700056E22Rik, Wdr43, Ubqln4, Lamtor2, Zcchc7, Ddost, Ptcd1,
Cpsf4, Ctdp1, Med6, Sdccag8, B3galnt2, Snx13, Poldip3, Stxbp5l, Ccdc90b, Zfp469, Elp6, Cep85, Dpysl3, Rps3, Ndel1, Aacs, Oas1a, Rpp30, Invs, Erp44, Trappc2b, Aopep, Prpsap1, Vps50, Thoc1,
Snrnp200, 1810024B03Rik, Cast, Wrnip1, Hsd17b11, Dtd1, Clpx, Ralgapb, Tbrg1, H2bc4, H2ac6, Khsrp, Gsk3a, Nr5a2, Zranb3, R3hdm1, Eif2s2, Sys1, Scaf1, Nutf2, Eloc, Nudcd3, Snx16, Ndufv1, Vipas39,
Ahsa1, Cdk19, Usp31, Ldb1, Nop16, Higd2a, Ift172, Ifnar1, Pdxdc1, Upf1, Wdr75, Cdk5, Top3a, Smcr8, Rab5c, Ints6, Wdsub1, Washc2, Srsf2, Zfp260, Specc1, Mfsd11, Zfp33b, Osbpl2, Mrpl11,
Nat10, Mtmr2, Rbl2, Gspt1, Aktip, Xrcc5, Get1, Gpn3, Fam216a, Rnf10, Rfesd, Dnaaf10, Pno1, Gpank1, Csnk2b, Ptrhd1, Cenpo, Tmtc3, Cep290, Tubg1, Retreg3, Psmd3, Map3k12, D2hgdh, Ppp1cb,
Atp6v1e1, Snx17, Eif2b4, Ints2, Ccdc167, Slc3a2, Trappc1, Cntrob, Pura, Gpatch8, G3bp1, Anapc15, Mapkap1, Mrpl34, Mrpl9, Sgf29, Fam98a, Zfp286, Tmem9, Gtf2f1, Hspa9, Krabd3, Hinfp, Ppp1r37, Hsdl2,
Col25a1, Rad21, Tfdp1, Ctu1, Spdl1, Mttp, Pnpla6, Pa2g4, Pus3, Ddx25, Pcmtd2, Zfp719, Dmxl1, Ndufa13, Eaf2, Eri3, Thap2, Mtch2, Nup153, 9430038I01Rik, Crebl2, Bbs2, Ddx39a, Zfp263, Flywch1,
Zfp64, Abl1, Ranbp3, Taok2, Ift38, 1700037C18Rik, Pabpn1, Ublcp1, Tpr, Odr4, Atl3, Zfp513, Sirt6, Mrpl12, Zfp933, Gsta4, Commd9, Calr3, 1700030K09Rik, Chmp7, Bax, B230307C23Rik, Atg4d, Osbp, Mrtfa,
Phf23, Snrpd3, Gucd1, Fastkd1, Gigyf2, Rpusd3, Atp6v0c, Smg7, Gtf2f2, Ndufs7, Ift46, Napb, Lpxn, Sphk2, Mis18a, Vrk1, Clec16a, Wdr4, Stk40, Tmem209, Ssmem1, Rad54b, Riok2, Wwox, Angel2,
Gnpnat1, Sdhaf3, Arrdc4, Calm3, Atp5pf, Zfyve26, Rhebl1, Zfp345, Bod1, Stmn1, Eif5, Copz1, Polr2j, Eif5a, Ptgr2, Coq7, Entpd1, Smug1, Mtln, Polr1has, Clcn7, Defb1, Notch2, Trpm1, Ahcyl2,
Polr1h, Rbm25, Dpysl2, Acat2, Sertad3, Gm2237, Wbp11, Sgo1, Ppp4r3b, Smpd3, Susd6, Kansl3, Trim2, Cpsf4l, Atp5mc2, Pcnx4, Adam19, Cdk5rap2, Rfx1, Rabac1, Terf2ip, Kars1, Caml, Gfod2, Akap11,
Psma5, Brd10, C87436, Sympk, Foxa3, Rragc, Enkd1, 4933405L10Rik, Mypop, Klhl18, Kif9, Nuf2, Adnp2, Dact3, Rps6ka5, Riok1, Cage1, Smim7, Polrmt, Rpl35a, Iqcg, Ndc1, Polr3b, Dennd2b, Zfp1005
